# clcn1

Organism: Homo sapiens
Source: Harmonizome dataset GeneRIF Biological Term Annotations
Set type: biological term
Association: gene-biological term associations from literature-supported statements describing functions of genes
Measurement: association by literature curation

chloride channel, voltage-sensitive 1. The CLCN family of voltage-dependent chloride channel genes comprises nine members (CLCN1-7, Ka and Kb) which demonstrate quite diverse functional characteristics while sharing significant sequence homology. The protein encoded by this gene regulates the electric excitability of the skeletal muscle membrane. Mutations in this gene cause two forms of inherited human muscle disorders: recessive generalized myotonia congenita (Becker) and dominant myotonia (Thomsen). Alternative splicing results in multiple transcript variants. [provided by RefSeq, Mar 2012] (NCBI Entrez Gene Database, 1180)

Genes (4):
CLCN1, CNBP, G6PC3, SCN4A
